# LINC00847

Organism: Homo sapiens
Source: miEAA, NPInter mature

microRNAs (2):
hsa-miR-301a-3p, hsa-miR-3666
